# septate vagina

Organism: Homo sapiens
Source: Harmonizome dataset HPO Gene-Disease Associations
Set type: phenotype
Association: gene-phenotype associations by mapping disease genes to disease phenotypes
Measurement: association by data aggregation

The presence of a vaginal septum, thereby creating a vaginal duplication. The septum is longitudinal in the majority of cases. (Human Phenotype Ontology, HP_0001153)

Genes (8):
- BCOR (BCL6 corepressor)
- DHCR7 (7-dehydrocholesterol reductase)
- GATA3 (GATA binding protein 3)
- HOXA13 (homeobox A13)
- MKKS (MKKS centrosomal shuttling protein)
- MNX1 (motor neuron and pancreas homeobox 1)
- TP63 (tumor protein p63)
- UBR1 (ubiquitin protein ligase E3 component n-recognin 1)

Link: http://compbio.charite.de/hpoweb/showterm?id=HP:0001153
